Structure: frontal cortex
Species: Mus musculus
Database: Alliance of Genome Resources curated wild-type expression
Identifier: EMAPA:35357
Parent terms: is a neocortex region
Child terms with annotated genes: frontal association cortex (6); primary motor cortex (31); prefrontal cortex (20); secondary motor cortex (8)
Aspect: anatomical structure

Genes expressed here (102):
- Lrrk2 (leucine-rich repeat kinase 2): (TS28, RNA in situ) PMID:20403420
- Nbas (neuroblastoma amplified sequence): (TS28, RT-PCR) PMID:26025256
- Kat5 (K(lysine) acetyltransferase 5): (TS28, northern) PMID:19362146
- Dkk3 (dickkopf WNT signaling pathway inhibitor 3): (TS28, northern) PMID:15527894; (TS28, RT-PCR) PMID:15527894
- Shank2 (SH3 and multiple ankyrin repeat domains 2): (TS28, RT-PCR) PMID:30319350; (TS28, western) PMID:30319350
- Srrm3 (serine/arginine repetitive matrix 3): (TS28, RT-PCR) PMID:30995482
- Elmo1 (engulfment and cell motility 1): (TS28, RNA in situ) PMID:31521773
- Apbb1 (amyloid beta precursor protein binding family B member 1): (TS28, northern) PMID:8894693
- Trim9 (tripartite motif-containing 9): (TS28, western) PMID:20085810
- Pou3f3 (POU domain, class 3, transcription factor 3): (TS27, immunohistochemistry) PMID:22645310; (TS26, immunohistochemistry) PMID:22645310
- Rtn4 (reticulon 4): (TS26, RT-PCR) PMID:22860215; (TS26, immunohistochemistry) PMID:22860215; 1 more
- Tbr1 (T-box brain transcription factor 1): (TS26, immunohistochemistry) PMID:35090564
- Sigmar1 (sigma non-opioid intracellular receptor 1): (TS28, western) PMID:14622179
- Adam11 (a disintegrin and metallopeptidase domain 11): (TS28, RNA in situ) PMID:12088751
- Ndn (necdin, MAGE family member): (TS28, immunohistochemistry) PMID:10965153
- Prrt2 (proline-rich transmembrane protein 2): (TS27, RT-PCR) PMID:32891704; (TS28, RT-PCR) PMID:32891704
- Slc29a4 (solute carrier family 29 (nucleoside transporters), member 4): (TS28, RT-PCR) PMID:17408864
- Fkbp6 (FK506 binding protein 6): (TS28, RT-PCR) PMID:26025256
- Cdnf (cerebral dopamine neurotrophic factor): (TS28, RT-PCR) PMID:17611540
- Psen2 (presenilin 2): (TS27, RNA in situ) PMID:22796216; (TS28, RNA in situ) PMID:22796216; 1 more
- Il33 (interleukin 33): (TS28, immunohistochemistry) PMID:24076135
- Opalin (oligodendrocytic myelin paranodal and inner loop protein): (TS28, immunohistochemistry) PMID:18490449
- Lrrtm3 (leucine rich repeat transmembrane neuronal 3): (TS28, RT-PCR) PMID:17098871; (TS26, RT-PCR) PMID:17098871
- Srr (serine racemase): (TS26, RT-PCR) PMID:40913379
- Nes (nestin): (TS26, immunohistochemistry) PMID:35090564
- Svop (SV2 related protein): (TS28, RT-PCR) PMID:19013223
- Nos1 (nitric oxide synthase 1, neuronal): (TS27, immunohistochemistry) PMID:22262671
- Xbp1 (X-box binding protein 1): (TS28, RT-PCR) PMID:17890727; (TS28, RNA in situ) PMID:17890727
- Pou3f2 (POU domain, class 3, transcription factor 2): (TS26, immunohistochemistry) PMID:35090564; (TS27, immunohistochemistry) PMID:22645310
- Fabp7 (fatty acid binding protein 7, brain): (TS28, RT-PCR) PMID:18001149
- Mecp2 (methyl CpG binding protein 2): (TS28, RT-PCR) PMID:30319350
- Ptchd1 (patched domain containing 1): (TS26, RT-PCR) PMID:28416808; (TS28, RT-PCR) PMID:28416808
- Csrnp3 (cysteine-serine-rich nuclear protein 3): (TS28, RT-PCR) PMID:17433858
- Rtn4r (reticulon 4 receptor): (TS27, western) PMID:18186492; (TS28, western) PMID:18186492
- Psap (prosaposin): (TS28, RT-PCR) PMID:15469878
- Zfp444 (zinc finger protein 444): (TS28, RT-PCR) PMID:26025256
- Pou2f2 (POU domain, class 2, transcription factor 2): (TS28, RNA in situ) PMID:1550677
- Efna5 (ephrin A5): (TS27, immunohistochemistry) PMID:20738842; (TS26, immunohistochemistry) PMID:20738842
- Epha5 (Eph receptor A5): (TS27, knock-in reporter) PMID:19326470; (TS28, RNA in situ) PMID:9221918; 1 more
- Crbn (cereblon): (TS28, RT-PCR) PMID:20131966
- Tnfrsf19 (tumor necrosis factor receptor superfamily, member 19): (TS27, western) PMID:18186492; (TS28, western) PMID:18186492
- Shank1 (SH3 and multiple ankyrin repeat domains 1): (TS28, western) PMID:30319350; (TS28, RT-PCR) PMID:30319350
- Aif1 (allograft inflammatory factor 1): (TS28, immunohistochemistry) PMID:32123192
- Htra1 (HtrA serine peptidase 1): (TS26, RT-PCR) PMID:15557215
- Eomes (eomesodermin): (TS26, immunohistochemistry) PMID:35090564
- Myg1 (melanocyte proliferating gene 1): (TS28, RT-PCR) PMID:19014353
- Trim50 (tripartite motif-containing 50): (TS28, RT-PCR) PMID:26025256
- Efnb3 (ephrin B3): (TS26, RNA in situ) PMID:9789074
- Psen1 (presenilin 1): (TS26, RNA in situ) PMID:22796216; (TS27, RNA in situ) PMID:22796216; 1 more
- Epha4 (Eph receptor A4): (TS27, immunohistochemistry) PMID:14516691; (TS28, immunohistochemistry) PMID:14516691
- Gad2 (glutamic acid decarboxylase 2): (TS28, RT-PCR) PMID:25322942
- Rbfox3 (RNA binding protein, fox-1 homolog (C. elegans) 3): (TS27, immunohistochemistry) PMID:10864959
- Map2 (microtubule-associated protein 2): (TS28, immunohistochemistry) PMID:19646951; (TS28, immunohistochemistry) PMID:24076135
- Shank3 (SH3 and multiple ankyrin repeat domains 3): (TS28, RT-PCR) PMID:30319350; (TS28, western) PMID:30319350
- Impa2 (inositol monophosphatase 2): (TS28, RT-PCR) PMID:17460611
- Lgi3 (leucine-rich repeat LGI family, member 3): (TS28, RT-PCR) PMID:16545924; (TS26, RT-PCR) PMID:16545924
- Neil3 (nei like 3 (E. coli)): (TS26, RT-PCR) PMID:19426544; (TS28, RT-PCR) PMID:19426544
- Atp1b2 (ATPase, Na+/K+ transporting, beta 2 polypeptide): (TS28, western) PMID:28373281
- Nrgn (neurogranin): (TS26, RNA in situ) PMID:34248495
- Olig2 (oligodendrocyte transcription factor 2): (TS28, immunohistochemistry) PMID:24076135; (TS28, immunohistochemistry) PMID:32123192; 1 more
- Elmo2 (engulfment and cell motility 2): (TS28, RNA in situ) PMID:31521773
- Abca2 (ATP-binding cassette, sub-family A member 2): (TS28, RT-PCR) PMID:22860215; (TS26, RT-PCR) PMID:22860215
- Otx1 (orthodenticle homeobox 1): (TS26, RNA in situ) PMID:11493521
- Hspa5 (heat shock protein family A (Hsp70) member 5): (TS28, RT-PCR) PMID:17890727
- Ankk1 (ankyrin repeat and kinase domain containing 1): (TS28, western) PMID:19853839
- Bcl11b (B cell leukemia/lymphoma 11B): (TS26, immunohistochemistry) PMID:22645310; (TS26, immunohistochemistry) PMID:35090564; 1 more
- Sebox (SEBOX homeobox): (TS28, RNA in situ) PMID:10922053
- Rmst (rhabdomyosarcoma 2 associated transcript (non-coding RNA)): (TS28, northern) PMID:20062813
- Epha7 (Eph receptor A7): (TS26, RNA in situ) PMID:22923088
- Manf (mesencephalic astrocyte-derived neurotrophic factor): (TS28, RT-PCR) PMID:18718866
- Gfap (glial fibrillary acidic protein): (TS28, immunohistochemistry) PMID:24076135; (TS28, immunohistochemistry) PMID:32123192; 2 more
- Lmf1 (lipase maturation factor 1): (TS26, RT-PCR) PMID:25302068
- Nefl (neurofilament, light polypeptide): (TS28, immunohistochemistry) PMID:18687884
- Cdh8 (cadherin 8): (TS28, RT-PCR) PMID:22860215; (TS26, RT-PCR) PMID:22860215; 2 more
- Reln (reelin): (TS26, immunohistochemistry) PMID:35090564
- Mbp (myelin basic protein): (TS28, immunohistochemistry) PMID:18490449
- Ntng2 (netrin G2): (TS27, RNA in situ) PMID:11804778
- Slitrk1 (SLIT and NTRK-like family, member 1): (TS28, western) PMID:18794888
- Cygb (cytoglobin): (TS28, RNA in situ) PMID:16899760
- Gad1 (glutamate decarboxylase 1): (TS28, RT-PCR) PMID:25322942; (TS28, RNA in situ) PMID:25322942; 1 more
- Unc5d (unc-5 netrin receptor D): (TS28, RNA in situ) PMID:21216843; (TS27, RNA in situ) PMID:21216843
- Foxp1 (forkhead box P1): (TS28, northern) PMID:14980377
- Svet1 (subventricular expressed transcript 1): (TS26, RNA in situ) PMID:11493521
- Nrp2 (neuropilin 2): (TS27, RNA in situ) PMID:9331348
- Cx3cr1 (C-X3-C motif chemokine receptor 1): (TS28, knock-in reporter) PMID:29973370
- Islr2 (immunoglobulin superfamily containing leucine-rich repeat 2): (TS28, RT-PCR) PMID:19123979
- Lingo1 (leucine rich repeat and Ig domain containing 1): (TS27, western) PMID:18186492; (TS28, western) PMID:18186492; 2 more
- Usp8 (ubiquitin specific peptidase 8): (TS27, immunohistochemistry) PMID:20633544
- Ddo (D-aspartate oxidase): (TS26, RT-PCR) PMID:40913379
- Klf9 (Kruppel-like transcription factor 9): (TS26, RNA in situ) PMID:34248495
- Fmr1 (fragile X messenger ribonucleoprotein 1): (TS28, northern) PMID:19362146
- Med1 (mediator complex subunit 1): (TS28, RNA in situ) PMID:12270043
- Gpr50 (G-protein-coupled receptor 50): (TS26, RT-PCR) PMID:22860215; (TS28, RT-PCR) PMID:22860215; 1 more
- Slc25a27 (solute carrier family 25, member 27): (TS28, immunohistochemistry) PMID:19646951
- Arhgap10 (Rho GTPase activating protein 10): (TS28, RT-PCR) PMID:33482876; (TS28, RNA in situ) PMID:33482876; 1 more
- Calb1 (calbindin 1): (TS28, immunohistochemistry) PMID:31521773
- Sin3a (SIN3 transcription regulator family member A): (TS26, RT-PCR) PMID:27399968
- Ngfr (nerve growth factor receptor (TNFR superfamily, member 16)): (TS28, western) PMID:18186492; (TS27, western) PMID:18186492
- Ace2 (angiotensin converting enzyme 2): (TS28, RT-PCR) PMID:32379417; (TS28, western) PMID:32379417
- Tsc22d4 (Tsc22 domain family, member 4): (TS28, RT-PCR) PMID:15895388
- Dlg4 (discs large MAGUK scaffold protein 4): (TS28, RT-PCR) PMID:30319350; (TS28, immunohistochemistry) PMID:22645310
- Tmprss2 (transmembrane protease, serine 2): (TS28, RT-PCR) PMID:32379417

Further genes annotated to more specific terms (37):
- Acly (ATP citrate lyase)
- Socs2 (suppressor of cytokine signaling 2)
- Fras1 (Fraser extracellular matrix complex subunit 1)
- Gadd45a (growth arrest and DNA-damage-inducible 45 alpha)
- Arc (activity regulated cytoskeletal-associated protein)
- Plxna1 (plexin A1)
- Gadd45b (growth arrest and DNA-damage-inducible 45 beta)
- Pcdhb
- Pcdhb15 (protocadherin beta 15)
- Plxna2 (plexin A2)
- Sez6 (seizure related gene 6)
- Pcdhb22 (protocadherin beta 22)
- Per1 (period circadian clock 1)
- Tspyl2 (TSPY-like 2)
- Smarcd3 (SWI/SNF related BAF chromatin remodeling complex subunit D3)
- Plxna4 (plexin A4)
- Pcdhb19 (protocadherin beta 19)
- Clock (clock circadian regulator)
- Sema6a (sema domain, transmembrane domain (TM), and cytoplasmic domain, (semaphorin) 6A)
- Grin2b (glutamate receptor, ionotropic, NMDA2B (epsilon 2))
- Bdnf (brain derived neurotrophic factor)
- Grn (granulin)
- Crhr1 (corticotropin releasing hormone receptor 1)
- Kmt5b (lysine methyltransferase 5B)
- Itln1 (intelectin 1 (galactofuranose binding))
- Aspa (aspartoacylase)
- Bmal1 (basic helix-loop-helix ARNT like 1)
- Wfs1 (wolframin ER transmembrane glycoprotein)
- Elmo3 (engulfment and cell motility 3)
- Fut4 (fucosyltransferase 4)
- Gadd45g (growth arrest and DNA-damage-inducible 45 gamma)
- Plxna3 (plexin A3)
- Pcdhb3 (protocadherin beta 3)
- Pvalb (parvalbumin)
- Tmeff1 (transmembrane protein with EGF-like and two follistatin-like domains 1)
- Olfm2 (olfactomedin 2)
- Pcdhb16 (protocadherin beta 16)
